Disease: Experimental Liver Neoplasms
Species: Rattus norvegicus
Database: Rat Genome Database disease ontology annotations
Description: Experimentally induced tumors of the LIVER.
Identifier: DOID:9001586
Synonyms: experimental hepatoma; Experimental Hepatomas; Experimental Liver Neoplasm; Morris Hepatoma; Novikoff hepatoma
Parent terms: is a Experimental Neoplasms; is a Liver Neoplasms
Evidence codes: EXP inferred from experiment; IAGP association of genotype and phenotype; IDA direct assay; IEP expression pattern; IMP mutant phenotype; ISO sequence orthology

Genes annotated directly (164):
- Mir30a: ISO from CTD PMID:21035526
- H19: IDA PMID:15352122; ISO from CTD PMID:11420682
- Tsc22d1: ISO from CTD PMID:15833021
- Mir151: ISO from CTD PMID:21035526
- Gstp1: IEP PMID:12016164; IEP PMID:3965145; ISO from CTD PMID:20188851
- Apoc2: ISO from CTD PMID:11420682
- Cyp2e1: ISO from CTD PMID:18056438
- Kras: ISO from CTD PMID:8603461 | disease progression, IEP PMID:19533683
- Cdkn1a: IEP PMID:8640740
- Rras2: ISO from CTD PMID:21147764
- Arid1a: disease progression, ISO PMID:26569409
- Esr1: ISO from CTD PMID:35044086
- Cd63: ISO from CTD PMID:11420682
- Gjb2: IEP PMID:1336494
- Cp: ISO from CTD PMID:23792645
- Mir196b: ISO from CTD PMID:21035526
- Ccnb1: IEP PMID:17342310
- Ctnnb1: ISO from CTD PMID:11280770
- Tgfb1 (transforming growth factor, beta 1): ISO from CTD PMID:28100771
- Mir349: EXP from CTD PMID:21035526
- Cyp2c6: ISO from CTD PMID:11420682
- Slc7a5: IEP PMID:17498859
- Mir324: ISO from CTD PMID:21035526
- Mir760: ISO from CTD PMID:21035526
- Mapk1: ISO from CTD PMID:28100771
- Stat3: ISO from CTD PMID:26297436
- Prdx1: ISO from CTD PMID:27517622
- Mir99b: ISO from CTD PMID:21035526
- Sqle: ISO from CTD PMID:11420682
- Bbc3 (Bcl-2 binding component 3): ISO from CTD PMID:28100771
- Hgf: ISO from CTD PMID:11896611
- Met: ISO from CTD PMID:11956651
- Cyp2f4: ISO from CTD PMID:11420682
- Atp7b: ISO from CTD PMID:23792645
- Mir30b: ISO from CTD PMID:21035526
- Mir598 (microRNA 598): ISO from CTD PMID:21035526
- Mir181c: ISO from CTD PMID:21035526
- Pemt: IEP PMID:7929120
- Mir300: ISO from CTD PMID:21035526
- Syt13: treatment, IMP PMID:20840848
- Glul: ISO from CTD PMID:20118494
- Rxra: IEP PMID:17786350
- Nras: ISO PMID:16286660
- Slc31a1: ISO from CTD PMID:23792645
- Gjb1: IEP PMID:1336494; ISO from CTD PMID:18308698
- Bcl2l1: ISO from CTD PMID:10426811; ISO PMID:22414765
- Mir30e: ISO from CTD PMID:21035526
- Sox4: ISO from CTD PMID:21147764
- Abcb1b: IEP PMID:8104413
- Agps: IDA PMID:7407223
- Mmp9: IEP PMID:19528495; IEP PMID:19539802
- Adsl: IEP PMID:2937404
- Serpina1: IEP PMID:10569800
- Ccl20: ISO from CTD PMID:30603057
- Mirlet7i: ISO from CTD PMID:21035526
- Foxm1: ISO from CTD PMID:15082532
- Ephx1: IEP PMID:7260898
- Ccng2 (cyclin G2): ISO PMID:27982046
- Mir10a: ISO from CTD PMID:21035526
- Mir340: ISO from CTD PMID:21035526
- Pml: ISO from CTD PMID:20377131
- Tgfa: IEP PMID:16734725; ISO from CTD PMID:9079223
- Myc: IEP PMID:3335218; ISO from CTD PMID:11280770
- Htr2c: IEP PMID:17258772
- Igf2r: IAGP PMID:15057872; IAGP PMID:9652747
- Mir200b: ISO from CTD PMID:21035526
- Dtymk: IEP PMID:6244089
- Rb1: ISO from CTD PMID:17854601
- Ccndbp1: ISO from CTD PMID:16501603
- Mir183 (microRNA 183): ISO from CTD PMID:21035526
- Mir221: ISO from CTD PMID:21035526
- Mir193a: ISO PMID:30165047
- Ikbkg: ISO from CTD PMID:30737368
- Nqo1: IEP PMID:27867096
- Nr1i3: ISO from CTD PMID:17172636
- Mfge8: ISO from CTD PMID:11420682
- Hras: ISO from CTD PMID:20118494
- Mirlet7d: ISO from CTD PMID:21035526
- Mir181d: ISO from CTD PMID:21035526
- Mirlet7b (microRNA let-7b): ISO from CTD PMID:21035526
- Tnf: ISO from CTD PMID:28100771 | disease progression, ISO PMID:26569409 | treatment, ISO PMID:9063767
- Abcb11: IDA PMID:15853769
- Mir125a: ISO from CTD PMID:21035526
- Eno2: ISO from CTD PMID:2910524
- F12: ISO from CTD PMID:11420682
- Fas: ISO from CTD PMID:30737368
- Apoa4: ISO from CTD PMID:11420682
- Mir206: ISO from CTD PMID:21035526
- Mir92b: ISO from CTD PMID:21035526
- Mmp2 (matrix metallopeptidase 2): IEP PMID:19528495; IEP PMID:19539802; ISO from CTD PMID:30603057
- Mir383: ISO from CTD PMID:21035526
- Nr1h4: susceptibility, ISO PMID:17283114
- Cdkn1c (cyclin-dependent kinase inhibitor 1C): IEP PMID:26606000; IEP PMID:3965145 | disease progression, IEP PMID:19533683
- Mir336: EXP from CTD PMID:21035526
- Map2k1: IEP PMID:15520221
- Mir352: EXP from CTD PMID:21035526
- Socs1: ISO from CTD PMID:15197228
- Cops5: IEP PMID:26606000
- Kdr: ISO from CTD PMID:11956651
- Plcl1: disease progression, IEP PMID:19533683
- Mpeg1: ISO from CTD PMID:11420682
- Insr: disease progression, IEP PMID:15520221
- Alas2: ISO from CTD PMID:11420682
- Mir671: ISO from CTD PMID:21035526
- Mir30d: ISO from CTD PMID:21035526
- Mir331: ISO from CTD PMID:21035526
- Il6: ISO from CTD PMID:26297436 | disease progression, ISO PMID:26569409
- Kat6a: IEP PMID:17083329
- Mir212: ISO from CTD PMID:21035526
- Cps1: severity, IEP PMID:3387993
- Nos2: IEP PMID:10383909
- Cad: IEP PMID:13618893
- Cdkn1b: disease progression, IEP PMID:19533683
- Xdh: IEP PMID:3460692
- Dhodh: IEP PMID:6331524
- Mir301a: ISO from CTD PMID:21035526
- Mir98: ISO from CTD PMID:21035526
- Mir18a: ISO from CTD PMID:21035526
- Mir145 (microRNA 145): ISO from CTD PMID:21035526
- Mir347: EXP from CTD PMID:21035526
- Cyp1a2 (cytochrome P450, family 1, subfamily a, polypeptide 2): ISO from CTD PMID:11376689
- Igf2: treatment, IEP PMID:22425635
- Notch1: IEP PMID:18942116
- Mapk3 (mitogen activated protein kinase 3): ISO from CTD PMID:28100771
- Bcl2: ISO from CTD PMID:10426811
- Rida: IEP PMID:12939504
- Mir409: ISO from CTD PMID:21035526
- Hat1 (histone acetyltransferase 1): IEP PMID:17182829
- Cdh1: ISO from CTD PMID:20118494
- Mir26a1: ISO from CTD PMID:21035526
- Afp: ISO from CTD PMID:24012840
- Cyp1a1: IEP PMID:22687991
- Mir339: ISO from CTD PMID:21035526
- Rrm1: IEP PMID:15224347
- Mir290: EXP from CTD PMID:21035526
- Birc5: IEP PMID:18246794
- Snx27: ISO from CTD PMID:36029209
- Spp1: ISO from CTD PMID:11420682
- Mir34a: ISO from CTD PMID:21035526
- Mir186: ISO from CTD PMID:21035526
- Cxcl9: ISO from CTD PMID:11420682
- Ppat: ISO from CTD PMID:761203
- Bak1: ISO from CTD PMID:28100771
- Rgn: ISO from CTD PMID:11420682
- Cd40lg: ISO PMID:19035311
- Mir708: ISO from CTD PMID:21035526
- Jak2: ISO from CTD PMID:28100771
- Tp53: ISO from CTD PMID:10626228; ISO from CTD PMID:28100771
- Mir652 (microRNA 652): ISO from CTD PMID:21035526
- Mir26b (microRNA 26b): ISO from CTD PMID:21035526
- Vim: IDA PMID:19199359
- Arrb2: IEP PMID:21167192
- Cyp2a3: ISO from CTD PMID:11420682
- Mir195: ISO from CTD PMID:21035526
- Grp: ISO from CTD PMID:2910524
- Tk1: ISO from CTD PMID:11420682
- Ccnd1: IEP PMID:17055752; ISO from CTD PMID:28100771
- Ppp2ca: IEP PMID:2562181
- Mir429: ISO from CTD PMID:21035526
- Ccng1: ISO PMID:27982046
- Tek: ISO from CTD PMID:11956651
- Atp7a: ISO from CTD PMID:23792645
- Ptgr1: IEP PMID:24853774
- Rad51: IEP PMID:17219426
